Relations of Homo sapiens SERPING1 in curated interaction databases, through Pathway Commons

SERPING1 interacts with ADGRG2 (HPRD) [PMID 15174051]; ADRA1B (HPRD) [PMID 15174051]; AGA (HPRD) [PMID 15174051]; AGPAT1 (BioGRID) [PMID 33961781]; AHSG (HPRD) [PMID 15174051]; ALB (IntAct/BioGRID/HPRD) [PMID 15174051]; AMPD3 (HPRD) [PMID 15174051]; AP1M1 (HPRD) [PMID 15174051]; AP4E1 (HPRD) [PMID 15174051]; APOA1 (HPRD) [PMID 15174051]; APOA2 (HPRD) [PMID 15174051]; APOA4 (HPRD) [PMID 15174051]; APOC1 (HPRD) [PMID 15174051]; APOC2 (HPRD) [PMID 15174051]; APOC3 (HPRD) [PMID 15174051]; APOE (HPRD) [PMID 15174051]; ARFGAP2 (IntAct/BioGRID) [PMID 28514442, 33961781]; ATM (HPRD) [PMID 15174051]; BAG6 (BioGRID) [PMID 21988832]; BBC3 (HPRD) [PMID 15174051]; C1QBP (IntAct) [PMID 28565870]; C1R (BioGRID/HPRD) [PMID 6282262]; C1S (IntAct/BioGRID/HPRD) [PMID 6604523, 25359215]; C3 (BioGRID) [PMID 24981860]; CABLES1 (HPRD) [PMID 15174051].
SERPING1 interacts with CAMTA1 (HPRD) [PMID 15174051]; CCR1 (BioGRID) [PMID 33961781]; CDC45 (HPRD) [PMID 15174051]; CDCP1 (HPRD) [PMID 15174051]; CEP44 (HPRD) [PMID 15174051]; CFB (HPRD) [PMID 15174051]; CFD (HPRD) [PMID 15174051]; CFH (HPRD) [PMID 15174051]; CHKB (HPRD) [PMID 15174051]; CIR1 (BioGRID) [PMID 33961781]; CLCA2 (HPRD) [PMID 15174051]; CNOT1 (HPRD) [PMID 15174051]; CRB1 (HPRD) [PMID 15174051]; CREB3 (IntAct) [PMID 25910212]; CROT (HPRD) [PMID 15174051]; CST3 (HPRD) [PMID 15174051]; CTSL (HPRD) [PMID 15174051]; DCD (HPRD) [PMID 15174051]; DERL1 (HPRD) [PMID 15174051]; DGKG (HPRD) [PMID 15174051]; DICER1 (HPRD) [PMID 15174051]; DMD (HPRD) [PMID 15174051]; EGFL8 (BioGRID) [PMID 33961781]; ELANE (BioGRID/HPRD) [PMID 6980881]; ENO1 (BioGRID) [PMID 21988832].
SERPING1 interacts with F2 (BioGRID/HPRD) [PMID 11460008, 15174051]; F7 (HPRD) [PMID 15174051]; FGA (HPRD) [PMID 15174051]; FN1 (HPRD) [PMID 15174051]; GABBR1 (HPRD) [PMID 15174051]; GALNT12 (BioGRID) [PMID 33961781]; GARIN5B (HPRD) [PMID 15174051]; GCN1 (HPRD) [PMID 15174051]; GFAP (HPRD) [PMID 15174051]; GJC2 (HPRD) [PMID 15174051]; GNG8 (BioGRID) [PMID 33961781]; GRAP2 (HPRD) [PMID 15174051]; GRN (IntAct/BioGRID) [PMID 28514442]; GSN (HPRD) [PMID 15174051]; HNF1A (BIND) [PMID 14988562]; HNF4A (BIND) [PMID 14988562]; HP (HPRD) [PMID 15174051]; HPX (HPRD) [PMID 15174051]; HRG (BioGRID) [PMID 24981860]; HSP90AA1 (BioGRID) [PMID 31273033]; HSPA5 (BioGRID) [PMID 33961781]; IGDCC4 (HPRD) [PMID 15174051]; IGHG1 (HPRD) [PMID 15174051]; IGKC (HPRD) [PMID 15174051]; ING4 (IntAct/BioGRID) [PMID 24981860].
SERPING1 interacts with ITGA2 (HPRD) [PMID 15174051]; ITGB5 (HPRD) [PMID 15174051]; ITIH1 (HPRD) [PMID 15174051]; ITIH4 (BioGRID) [PMID 24981860]; JARID2 (HPRD) [PMID 15174051]; KCNMA1 (HPRD) [PMID 15174051]; KLK10 (BioGRID) [PMID 33961781]; KLK3 (HPRD) [PMID 15174051]; KRT1 (HPRD) [PMID 15174051]; KRT10 (HPRD) [PMID 15174051]; KRT13 (HPRD) [PMID 15174051]; KRT14 (HPRD) [PMID 15174051]; KRT16 (HPRD) [PMID 15174051]; KRT5 (HPRD) [PMID 15174051]; KRT6A (HPRD) [PMID 15174051]; KRT6B (HPRD) [PMID 15174051]; KRT9 (HPRD) [PMID 15174051]; LAT (HPRD) [PMID 15174051]; LDB3 (HPRD) [PMID 15174051]; MASP1 (BioGRID/HPRD) [PMID 10946292]; MASP2 (IntAct/BioGRID/HPRD) [PMID 10946292, 25359215]; MATN2 (BioGRID) [PMID 33961781]; MIA2 (HPRD) [PMID 15174051]; MYL4 (HPRD) [PMID 15174051]; NCOA3 (HPRD) [PMID 15174051].
SERPING1 interacts with NLRC4 (HPRD) [PMID 15174051]; NPHS1 (HPRD) [PMID 15174051]; NR4A1 (BioGRID) [PMID 21988832]; OBSL1 (HPRD) [PMID 15174051]; ONECUT1 (BIND) [PMID 14988562]; OR2T6 (HPRD) [PMID 15174051]; OR3A2 (HPRD) [PMID 15174051]; OR8D2 (HPRD) [PMID 15174051]; PALB2 (HPRD) [PMID 15174051]; PCDH1 (HPRD) [PMID 15174051]; PCED1B (HPRD) [PMID 15174051]; PDE4B (HPRD) [PMID 15174051]; PDZRN4 (HPRD) [PMID 15174051]; PEG3 (HPRD) [PMID 15174051]; PF4V1 (HPRD) [PMID 15174051]; PHF11 (BioGRID) [PMID 33961781]; PLA2G4F (HPRD) [PMID 15174051]; PLAG1 (HPRD) [PMID 15174051]; PLAT (IntAct/BioGRID/HPRD) [PMID 7586269, 28514442, 33961781]; PLG (HPRD) [PMID 9234243]; POU6F2 (HPRD) [PMID 15174051]; PPBP (HPRD) [PMID 15174051]; PRG4 (HPRD) [PMID 15174051]; PRSS3 (HPRD) [PMID 15174051]; QTRT2 (HPRD) [PMID 15174051].
SERPING1 interacts with RANBP2 (HPRD) [PMID 15174051]; RANBP3 (HPRD) [PMID 15174051]; RESF1 (HPRD) [PMID 15174051]; RHBDD1 (BioGRID) [PMID 33961781]; RLF (HPRD) [PMID 15174051]; RYR2 (HPRD) [PMID 15174051]; SACS (HPRD) [PMID 15174051]; SCAF1 (HPRD) [PMID 15174051]; SCN5A (HPRD) [PMID 15174051]; SEC61B (HPRD) [PMID 15174051]; SEL1L3 (BioGRID) [PMID 33961781]; SELE (BioGRID/HPRD) [PMID 14568956]; SELP (BioGRID/HPRD) [PMID 14568956]; SEMA6C (HPRD) [PMID 15174051]; SERPINC1 (BioGRID) [PMID 24981860]; SETX (HPRD) [PMID 15174051]; SGO2 (HPRD) [PMID 15174051]; SH3BP5 (HPRD) [PMID 15174051]; SLA2 (HPRD) [PMID 15174051]; SLC1A5 (HPRD) [PMID 15174051]; SLC25A13 (HPRD) [PMID 15174051]; SLC30A2 (IntAct/BioGRID) [PMID 26871637]; SLC9A8 (HPRD) [PMID 15174051]; SORBS3 (HPRD) [PMID 15174051]; SPAST (HPRD) [PMID 15174051].
SERPING1 interacts with SPATA31A7 (HPRD) [PMID 15174051]; SRPK2 (BioGRID) [PMID 26167880]; ST13 (HPRD) [PMID 15174051]; THRAP3 (HPRD) [PMID 15174051]; TIAM1 (HPRD) [PMID 15174051]; TLN2 (HPRD) [PMID 15174051]; TMEM115 (HPRD) [PMID 15174051]; TRAPPC11 (HPRD) [PMID 15174051]; TSC22D1 (HPRD) [PMID 15174051]; TTN (HPRD) [PMID 15174051]; TTPAL (HPRD) [PMID 15174051]; TTR (HPRD) [PMID 15174051]; UBE2U (BioGRID) [PMID 33961781]; ZNF232 (HPRD) [PMID 15174051]; ZNF292 (HPRD) [PMID 15174051]; ZNG1C (IntAct/BioGRID) [PMID 28514442, 33961781].